# TAK-632

Organism: Homo sapiens
Source: Harmonizome dataset DGIdb Drug Targets 2026
Set type: drug
Association: protein-drug associations by data aggregation and curation
Measurement: association by data aggregation

Genes (8):
- RIPK3 (receptor interacting serine/threonine kinase 3)
- RIPK1 (receptor interacting serine/threonine kinase 1)
- BRAF (B-Raf proto-oncogene, serine/threonine kinase)
- NRAS (NRAS proto-oncogene, GTPase)
- RAF1 (Raf-1 proto-oncogene, serine/threonine kinase)
- AURKB (aurora kinase B)
- FGFR3 (fibroblast growth factor receptor 3)
- PDGFRB (platelet derived growth factor receptor beta)

Link: https://dgidb.org/results?searchType=drug&searchTerms=TAK-632
